SCF complex core subunits
Homo sapiens, HGNC gene groups

References: PMID:31562368, PMID:35345853.

Identifier: HGNC group 2126
Parent terms: subgroup of SCF complex

Members (3):
- RBX1 (ring-box 1)
- SKP1 (S-phase kinase associated protein 1)
- CUL1 (cullin 1)
